Organism: Drosophila melanogaster
Source: FlyEnrichr library GO Biological Process GeneRIF
Set type: genes linked to the term through PubMed papers that mention both

Genes (16):
AstA mid gsb Ama Dfd Nrt ind pho Capa eve H15 gsb-n Dh31 Abl exd CycE

Gene set: segment specification (GO:0007379)
